Gene list: PMC5955399-oncotarget-09-23274-s006.xlsx-cluster 1 up-Glycolysis Pathway P 5 7E-14
Species: Homo sapiens
Database: Enrichr library Rummagene signatures
Study: PMC5955399
Set type: gene sets mined from supplementary tables of open-access papers
Resource: https://rummagene.com/

Labelled up (12):
ALDOA ENO1 ENO2 GAPDH GPI PFKL PFKP PGAM1 PGAM4 PGK1 PKM TPI1
